# abnormal lacrimal gland branching morphogenesis

Organism: Mus musculus
Source: Mouse Genome Informatics, Mammalian Phenotype annotations of single-gene genotypes

anomaly of the lacrimal gland bud to repeatedly divide into lobules during development of the lacrimal gland; in mouse, the primary bud arises around E13.5 and extends caudally into the surrounding neural-crest derived periocular mesenchyme; branching is initiated between E15.5 and E16.5 from the tip of the lacrimal bud; by E18.5, the gland consists of an extensively branched exorbital lobe and a small intraocular lobe derived from a single branch of the proximal duct; branching and differentiation of lacrimal glands is complete by around eyelid opening

Genes whose perturbation gives this phenotype (1):
- Foxc1 (forkhead box C1): Foxc1<tm1Blh>/Foxc1<tm1Blh> PMID:16470615

Identifier: MP:0013474
Parent terms: is a abnormal lacrimal gland development
